# Anterior cingulate area

Organism: Mus musculus
Source: Enrichr library Allen Brain Atlas
Set type: genes expressed above or below the brain average in a brain structure
Resource: http://www.brain-map.org/

Up-regulated or higher (301):
Wdr48, Slc11a1, Nt5c, Pheta2, Serpinf2, Brd1, Pmepa1, Fgf4, Nlgn1, Armc2, Lactb2, Mxd1, Prag1, C4ORF46, Ebi3, Smc6, Ddx3y, Tulp3, Kcnb2, Wdr45, Il10, Atxn7l3b, Tnnc1, Cyb5r4, Ctdp1,
Rbbp6, Asb1, Eif2s2, Nos2, Rgs9bp, Gng12, Yy1, Ddx50, Ly6d, Ipo5, Crkl, Egfl7, Zmynd15, Fubp3, Sec61a2, Csn2, Chd1, Septin9, Cdc37l1, Acmsd, Trib1, Klhl34, Grm8, Chd1l, Spg7,
Dyrk2, Vhl, Zan, Mgat4b, Serpinc1, Capn5, Usp32, Ly9, Tctn2, Heg1, Ankrd39, Tnfrsf13c, Gnl2, Ptger3, Blvrb, Wipf2, Usp14, Gabpa, Ltk, C9ORF131, Mrpl48, Mphosph10, Pm20d2, Dkk3, Nos3,
Kif21b, Pir, C1ORF52, ZNF205, Ldb2, Cog3, Creg2, Nudt18, Nxph2, Cenpk, Dnajc21, Kcng2, Sec11a, Bank1, Keap1, Oxa1l, Mtmr6, Ube2d3, Secisbp2, Wipi2, KIAA1462, Pim3, Arhgap32, Arid5a, Npc1l1,
Ndst3, Zbtb7b, Csmd1, Spire1, Fcer1a, Zfp365, Trim21, Tbk1, CLEC18B, Elp1, Msl3, Ddit3, Pcsk1, Doc2a, Fam131b, Pkd2l2, Nlrc3, Dhx16, KIAA1549L, Susd2, Lama4, Chsy3, Hkdc1, Mcoln1, Kcnh7,
Kctd3, Phf5a, Cdipt, St3gal5, Tpd52, Rdm1, Sqle, Stx7, Tes, Gpat4, B3galt1, Specc1l, Fabp3, Frmpd4, Tshr, Cdh11, Piwil2, Actr8, Dedd, Nudt16, Ulk3, Gopc, Bsdc1, Kcnq5, Utp4,
Cd3g, Rnf114, Pak1ip1, Gspt2, Wnk2, Hivep1, Cd36, Mical2, Shisa5, Mettl1, Mmrn1, Mrps34, Rln1, Ncbp2, Arc, Ogfod2, Anks6, Tnfrsf11a, Ube2d1, Septin8, Prdm1, Cox18, Lrrk1, Smyd3, Wbp2,
Rbm18, Reg4, Eif2b5, Hspbp1, Psmb6, Rab20, CYP2C9, Srpx, Afap1l1, Adra1d, Dusp7, Gata1, Satb2, Nr1h4, Trak2, Mtmr12, Btn2a2, Ss18, Tmem64, CXORF66, Serinc4, Pcdha6, Psme4, Epor, Vps4b,
Mzf1, Aldh1a3, Usp37, Igsf9b, Cd72, Cd2ap, Lyst, Plpp7, Tmem74, Decr2, Atoh8, Or4e2, Armc1, Ube2o, Spred1, Ifrd1, Rnase9, Rock2, Cdk13, Vapa, Gpr19, Ppid, Sulf2, S100a6, Cyp17a1,
C17ORF96, Ptpn14, Farp1, Ube2e3, Cdk2ap2, Foxd4, Tmem63c, Hip1r, Casc3, Hephl1, Fbxo11, Eif2s1, Dgcr8, Rbm45, Tox, Gfra2, Ubap2, Yipf1, Smurf2, Nol4, Maf1, Fam117b, Dusp6, Adgrf1, Ubtd2,
Morn1, Grm3, Pik3c2g, Slc3a2, H2ac15, Atl1, Tfr2, Psmb4, Bak1, Nr4a1, Cnot8, Hipk3, Neu1, Prickle1, Rab26, Atg9b, Mbip, KIAA2026, Or2ag1, Pmpca, Bbs1, Asnsd1, Ndufa2, Ccdc125, Csrnp3,
Myl4, Syngr1, Gnl1, Dennd1a, Meis3, Ppwd1, Prdm15, Susd4, Ing2, Prdm6, Rfx1, Ephb6, Kiss1r, Spock1, Fxyd7, Klhl18, Susd5, Camk1g, Ralgapb, Fosb, Tfam, Higd1c, Zpbp, St6gal2, Copz1,
Kat14

Down-regulated or lower (300):
Ifng Peg10 Mc1r Exosc3 Gdpd2 Dis3l LOC100652824 Rnf170 Tmem150b Stard9 Card9 Magel2 Mettl21a Ift52 Kcna7 Jaml Tekt1 Nfkbie Rhbdf2 Il17rb Ikzf1 Rpl35a Dcdc2a Rcbtb2 Klkb1
Rbm47 Ca14 Lgals8 Tbrg4 Isoc1 Col9a1 Prr5l Gckr Pcdhb16 Bambi Gpld1 Hlcs Aga Clcn5 Rec8 Dbi Tmem125 Chdh Tspan9 Mex3a Sox21 Naaa Zdhhc20 Slc45a3 Slc8a3
Ptafr Etfrf1 Ankrd35 Fam178b UGT2B28 Spink5 Icos Baz2b Bcl7c Rnpc3 Dlec1 Pycr3 Oprm1 Cachd1 Lim2 Slc4a4 Inpp4b Greb1 Caps2 Parp16 Dach2 Ece2 Cox10 Hoxc11 Tead2
Adi1 Ca2 Arhgap22 Tns1 Tmem167 Rbms3 G3bp1 Gjc3 Tpp1 Tfap4 Atp13a4 Drd2 Wdr18 Scara5 Dpysl4 Atf3 Dpf3 Relb HIST1H2BI Calb2 Sigmar1 Nectin4 Atp8b3 P2rx5 Dach1
Dtx3l Marchf2 Foxd3 Mrpl39 Kctd9 Dennd1b Foxj3 Kcnj16 Cacng5 C10ORF10 Carns1 Acads Sema6a Commd5 Nudt21 Dock10 Slc4a2 Tmem120b Abhd3 Tmco4 Stat5b Cd226 Plcd4 C14ORF37 Med31
Zfp423 Slc22a5 Gmps Ribc1 Prokr2 Mrps12 Tnfrsf17 Lig1 Cnpy1 Vwa1 C1ORF228 Lama1 Kifc1 Nipsnap3a Adgrg2 Cpa6 Dscam C10ORF76 Eps15l1 Kcnj10 Rab27a Hc Pcolce2 Nif3l1 Elof1
Lrsam1 Myh14 Eif2ak1 Pctp Fshb Eml6 Zfp92 Ndst4 Pdzk1ip1 Tgif1 Isl1 Poc5 Naga Optn Shkbp1 Sema3f Crot Fam199x Gngt2 Timp4 Slc9a7 Tacr3 Dqx1 Cd8b1 Gpr84
Ap4b1 Igf2bp2 Rassf9 Hsd3b2 Rpl37 Spry1 Tmem205 Cul7 Ttll3 Mrgprf Cdkn2d Ttc12 Ccdc137 Slc6a9 Aox1 Timm50 Esyt3 P2ry2 Fbln1 Rps24 Nrsn2 Abcd4 Rgs1 Fgl2 Vat1
Rab30 Pik3r4 Sdc4 Cmtm7 Igf2bp3 Yars1 Pou2af1 Lrrc49 Mtus1 Ube2f Ppcs Wnt4 Dnlz Baiap3 Adcy4 Parvg Ptgir Hnf1a Slc29a1 Rxrb Ghsr MGC50722 Tapbp Slc6a11 Ecel1
Id4 Kank4 F2r Bcl2l12 Cep350 Myh7 Lck Clcnka C3 Itgb4 Pskh1 Slc26a6 Pgd Cldn10 Dpf2 Cdh22 Slc36a4 Arpc2 Axl Slc41a3 Ret Cpa1 Fkbp14 Pkp1 Gfra1
Ciao1 Dmrt3 Selenop Lrch4 Fsd1l Slc7a6os Phkb Ppox Peli3 Rps13 Zfp202 Znhit6 Nxph4 Kif26b Arhgap24 Lmo1 Tex101 Rgs3 Galr1 Nts Ublcp1 Il6st Mid1 Orc3 Fgfr3
Cdc45 Spon2 Pla2g7 Usp54 Zbtb20 Hmg20b Bhmt2 Tekt4 Prrx2 Clic6 Entpd6 Retn Clrn3 Lmbr1l Cox6b2 Aifm2 Acsbg1 Tulp4 Mapkap1 Ptgr2 Ltbp3 Btd Atp5pf C11ORF53 Edaradd
